Ras activation uopn Ca2+ infux through NMDA receptor
Homo sapiens, Harmonizome dataset Reactome Pathways

Link: http://www.reactome.org/PathwayBrowser/#/R-HSA-442982
Set type: pathway
Association: protein-pathway associations from curated pathways
Measurement: association by literature curation

Genes (17):
CALM1, GRIN2D, RASGRF1, RASGRF2, GRIN1, CAMK2D, GRIN2C, CAMK2B, ACTN2, DLG4, HRAS, GRIN2B, AKAP9, CAMK2A, CAMK2G, NEFL, GRIN2A
